Gene set: Pendred syndrome
Species: Homo sapiens
Database: Enrichr library Rare Diseases AutoRIF Gene Lists
Set type: genes associated with a disease
Resource: https://amp.pharm.mssm.edu/geneshot/

Genes (102):
- TRPV5 (transient receptor potential cation channel subfamily V member 5)
- FAP (fibroblast activation protein alpha)
- SLC26A6 (solute carrier family 26 member 6)
- TAT (tyrosine aminotransferase)
- COCH (cochlin)
- CLC (Charcot-Leyden crystal galectin)
- SCARB2 (scavenger receptor class B member 2)
- SLC26A11 (solute carrier family 26 member 11)
- HLA-DPB1 (major histocompatibility complex, class II, DP beta 1)
- TG (thyroglobulin)
- PTPRC (protein tyrosine phosphatase receptor type C)
- APC (APC regulator of Wnt signaling pathway)
- EED (embryonic ectoderm development)
- ANO1 (anoctamin 1)
- FOXI1 (forkhead box I1)
- OTOF (otoferlin)
- SLC12A3 (solute carrier family 12 member 3)
- NKX2-1 (NK2 homeobox 1)
- COL4A5 (collagen type IV alpha 5 chain)
- EYA1 (EYA transcriptional coactivator and phosphatase 1)
- SMS (spermine synthase)
- DIO2 (iodothyronine deiodinase 2)
- CD83 (CD83 molecule)
- RHO (rhodopsin)
- MBP (myelin basic protein)
- HHEX (hematopoietically expressed homeobox)
- PTEN (phosphatase and tensin homolog)
- SLC16A2 (solute carrier family 16 member 2)
- NKX2-5 (NK2 homeobox 5)
- CTSK (cathepsin K)
- SLC26A2 (solute carrier family 26 member 2)
- CTLA4 (cytotoxic T-lymphocyte associated protein 4)
- IL12A (interleukin 12A)
- DUOX1 (dual oxidase 1)
- RET (ret proto-oncogene)
- TP53 (tumor protein p53)
- GAPDH (glyceraldehyde-3-phosphate dehydrogenase)
- JAG1 (jagged canonical Notch ligand 1)
- IL1A (interleukin 1 alpha)
- POU3F4 (POU class 3 homeobox 4)
- KCNE1 (potassium voltage-gated channel subfamily E regulatory subunit 1)
- SAT1 (spermidine/spermine N1-acetyltransferase 1)
- SLC5A8 (solute carrier family 5 member 8)
- SLC4A1 (solute carrier family 4 member 1 (Diego blood group))
- HSF1 (heat shock transcription factor 1)
- AQP2 (aquaporin 2)
- SLC4A2 (solute carrier family 4 member 2)
- TSHR (thyroid stimulating hormone receptor)
- RNF5 (ring finger protein 5)
- C1R (complement C1r)
- DNAJC14 (DnaJ heat shock protein family (Hsp40) member C14)
- KCNQ1 (potassium voltage-gated channel subfamily Q member 1)
- NOS2 (nitric oxide synthase 2)
- TBC1D24 (TBC1 domain family member 24)
- SLC26A5 (solute carrier family 26 member 5)
- TRPV6 (transient receptor potential cation channel subfamily V member 6)
- TPO (thyroid peroxidase)
- CTSS (cathepsin S)
- SLC12A2 (solute carrier family 12 member 2)
- ASTL (astacin like metalloendopeptidase)
- BOK (BCL2 family apoptosis regulator BOK)
- SLC16A10 (solute carrier family 16 member 10)
- TECTB (tectorin beta)
- C3 (complement C3)
- POLE (DNA polymerase epsilon, catalytic subunit)
- THRB (thyroid hormone receptor beta)
- GJB6 (gap junction protein beta 6)
- LGALS3 (galectin 3)
- CD84 (CD84 molecule)
- VIP (vasoactive intestinal peptide)
- CBS (cystathionine beta-synthase)
- COIL (coilin)
- PAX8 (paired box 8)
- PAX3 (paired box 3)
- DIO3 (iodothyronine deiodinase 3)
- NOS3 (nitric oxide synthase 3)
- SLC26A3 (solute carrier family 26 member 3)
- IL6 (interleukin 6)
- SLC26A7 (solute carrier family 26 member 7)
- SLC26A8 (solute carrier family 26 member 8)
- TYR (tyrosinase)
- AIDA (axin interactor, dorsalization associated)
- SALL1 (spalt like transcription factor 1)
- SLC26A1 (solute carrier family 26 member 1)
- CA2 (carbonic anhydrase 2)
- FOXE1 (forkhead box E1)
- BAD (BCL2 associated agonist of cell death)
- CFTR (CF transmembrane conductance regulator)
- GJB2 (gap junction protein beta 2)
- SLC26A4 (solute carrier family 26 member 4)
- NPPB (natriuretic peptide B)
- MITF (melanocyte inducing transcription factor)
- CTSB (cathepsin B)
- HLA-DRB1 (major histocompatibility complex, class II, DR beta 1)
- CD68 (CD68 molecule)
- SLC4A3 (solute carrier family 4 member 3)
- BRAF (B-Raf proto-oncogene, serine/threonine kinase)
- SGK1 (serum/glucocorticoid regulated kinase 1)
- SLC26A9 (solute carrier family 26 member 9)
- KCNJ10 (potassium inwardly rectifying channel subfamily J member 10)
- DUOX2 (dual oxidase 2)
- CLPP (caseinolytic mitochondrial matrix peptidase proteolytic subunit)
